Multidrug and toxin extrusion protein 2 (MATE2)
Therapeutic Target Database, literature-reported target

Gene: SLC47A2
Synonyms: hMATE-2; Solute carrier family 47 member 2; MATE2; MATE-2; Kidney-specific H(+)/organic cation antiporter
Function: Solute transporter for tetraethylammonium (TEA), 1-methyl-4-phenylpyridinium (MPP), cimetidine, N-methylnicotinamide, metformin, creatinine, guanidine, procainamide, topotecan, estrone sulfate, acyclovir, and ganciclovir. Responsible for the secretion of cationic drugs across the brush border membranes.

Drugs by highest clinical status
Investigative: [14C]TEA (modulator)
